# amylin receptor activity

Organism: Canis lupus familiaris
Source: Gene Ontology annotations
Aspect: molecular function
Evidence codes: IEA electronic annotation

Combining with amylin to initiate a change in cell activity.

Genes annotated directly (2):
- RAMP1 (receptor activity modifying protein 1): enables, IEA
- CALCR (calcitonin receptor): enables, IEA

Identifier: GO:0097643
Parent terms: is a calcitonin family receptor activity
